# ornithine metabolic process

Organism: Homo sapiens
Source: Gene Ontology annotations
Aspect: biological process
Evidence codes: IMP mutant phenotype

The chemical reactions and pathways involving ornithine, an amino acid only rarely found in proteins, but which is important in living organisms as an intermediate in the reactions of the urea cycle and in arginine biosynthesis.

Genes annotated directly (1):
- SLC25A2 (solute carrier family 25 member 2): involved in, IMP PMID:12948741

Further genes annotated to more specific terms (2):
- ALDH18A1 (aldehyde dehydrogenase 18 family member A1)
- OTC (ornithine transcarbamylase)

Identifier: GO:0006591
Synonyms: ornithine metabolism
Parent terms: is a non-proteinogenic amino acid metabolic process
Child terms with annotated genes: L-ornithine biosynthetic process (1); L-ornithine catabolic process (1)
